Organism: Homo sapiens
Source: Enrichr library Rummagene kinases
Set type: gene sets mined from supplementary tables of open-access papers
Resource: https://rummagene.com/

Genes (106):
- ADM (adrenomedullin)
- ADSL (adenylosuccinate lyase)
- AHI1 (Abelson helper integration site 1)
- ANKRD1 (ankyrin repeat domain 1)
- ANTXR1 (ANTXR cell adhesion molecule 1)
- ARFGAP3 (ARF GTPase activating protein 3)
- ARNT2 (aryl hydrocarbon receptor nuclear translocator 2)
- ASPH (aspartate beta-hydroxylase)
- ATG7 (autophagy related 7)
- ATP11B (ATPase phospholipid transporting 11B (putative))
- ATRN (attractin)
- BCAP29 (B cell receptor associated protein 29)
- BNIP3 (BCL2 interacting protein 3)
- BRD1 (bromodomain containing 1)
- CA12 (carbonic anhydrase 12)
- CAMSAP2 (calmodulin regulated spectrin associated protein family member 2)
- CEMIP (cell migration inducing hyaluronidase 1)
- CEMIP2 (cell migration inducing hyaluronidase 2)
- CERK (ceramide kinase)
- CLDN1 (claudin 1)
- CLDN10 (claudin 10)
- CPD (carboxypeptidase D)
- CSTA (cystatin A)
- CTNNB1 (catenin beta 1)
- CXADR (CXADR cell adhesion molecule)
- DENND4A (DENN domain containing 4A)
- DNAJB12 (DnaJ heat shock protein family (Hsp40) member B12)
- DNAJB4 (DnaJ heat shock protein family (Hsp40) member B4)
- EFEMP1 (EGF-like fibulin extracellular matrix protein 1)
- EPB41L3 (erythrocyte membrane protein band 4.1 like 3)
- F3 (coagulation factor III, tissue factor)
- FHL1 (four and a half LIM domains 1)
- FNDC3B (fibronectin type III domain containing 3B)
- FYN (FYN proto-oncogene, Src family tyrosine kinase)
- GLRX (glutaredoxin)
- GNAI1 (G protein subunit alpha i1)
- GPNMB (glycoprotein nmb)
- GRAP2 (GRB2 related adaptor protein 2)
- HDAC4 (histone deacetylase 4)
- IFNAR1 (interferon alpha and beta receptor subunit 1)
- IGF2R (insulin like growth factor 2 receptor)
- IL7R (interleukin 7 receptor)
- KLF5 (KLF transcription factor 5)
- KLF7 (KLF transcription factor 7)
- LIMCH1 (LIM and calponin homology domains 1)
- LIPA (lipase A, lysosomal acid type)
- LRRC42 (leucine rich repeat containing 42)
- LZTFL1 (leucine zipper transcription factor like 1)
- MCOLN3 (mucolipin TRP cation channel 3)
- MFN1 (mitofusin 1)
- MGST1 (microsomal glutathione S-transferase 1)
- MMP10 (matrix metallopeptidase 10)
- MPZL2 (myelin protein zero like 2)
- MYO1D (myosin ID)
- N4BP2L2 (NEDD4 binding protein 2 like 2)
- NCOA3 (nuclear receptor coactivator 3)
- NDRG1 (N-myc downstream regulated 1)
- NEDD4 (NEDD4 E3 ubiquitin protein ligase)
- NELL2 (neural EGFL like 2)
- NKTR (natural killer cell triggering receptor)
- NPC1 (NPC intracellular cholesterol transporter 1)
- OSMR (oncostatin M receptor)
- PDCD4 (programmed cell death 4)
- PDE10A (phosphodiesterase 10A)
- PDE4D (phosphodiesterase 4D)
- PDXK (pyridoxal kinase)
- PELI2 (pellino E3 ubiquitin protein ligase family member 2)
- PLOD2 (procollagen-lysine,2-oxoglutarate 5-dioxygenase 2)
- PLPP3 (phospholipid phosphatase 3)
- PTPRE (protein tyrosine phosphatase receptor type E)
- PUS7 (pseudouridine synthase 7)
- PYROXD1 (pyridine nucleotide-disulphide oxidoreductase domain 1)
- RAB11FIP1 (RAB11 family interacting protein 1)
- RAB11FIP2 (RAB11 family interacting protein 2)
- RC3H2 (ring finger and CCCH-type domains 2)
- RETREG1 (reticulophagy regulator 1)
- RIMS2 (regulating synaptic membrane exocytosis 2)
- SAMHD1 (SAM and HD domain containing deoxynucleoside triphosphate triphosphohydrolase 1)
- SAMM50 (SAMM50 sorting and assembly machinery component)
- SETX (senataxin)
- SHOC2 (SHOC2 leucine rich repeat scaffold protein)
- SHTN1 (shootin 1)
- SLC1A1 (solute carrier family 1 member 1)
- SLC7A11 (solute carrier family 7 member 11)
- SPTBN1 (spectrin beta, non-erythrocytic 1)
- SQSTM1 (sequestosome 1)
- SRGN (serglycin)
- ST13 (ST13 Hsp70 interacting protein)
- ST13P4 (ST13, Hsp70 interacting protein pseudogene 4)
- ST13P5 (ST13, Hsp70 interacting protein pseudogene 5)
- ST3GAL6 (ST3 beta-galactoside alpha-2,3-sialyltransferase 6)
- STXBP6 (syntaxin binding protein 6)
- TAP1 (transporter 1, ATP binding cassette subfamily B member)
- TGFBI (transforming growth factor beta induced)
- TMEM45A (transmembrane protein 45A)
- TMEM45B (transmembrane protein 45B)
- TOR1A (torsin family 1 member A)
- TOX (thymocyte selection associated high mobility group box)
- TPCN1 (two pore segment channel 1)
- TPCN2 (two pore segment channel 2)
- TSPO (translocator protein)
- VPS13C (vacuolar protein sorting 13 homolog C)
- WASHC4 (WASH complex subunit 4)
- ZAP70 (zeta chain of T cell receptor associated protein kinase 70)
- ZCCHC24 (zinc finger CCHC-type containing 24)
- ZDHHC3 (zDHHC palmitoyltransferase 3)

Gene set: PMC4608010-srep15184-s2.xls-Yes InfvsNon-PROBE YES1
Study: PMC4608010
